threonine biosynthesis from homoserine
Saccharomyces cerevisiae, YeastCyc, ConsensusPathDB

Genes (2):
- THR1 (homoserine kinase)
- THR4 (threonine synthase THR4)
